# mesenchymal to epithelial transition (GO:0060231)

Organism: Homo sapiens
Source: miEAA, GO Annotations indirect mature

microRNAs (168):
hsa-miR-6720-5p, hsa-miR-5003-5p, hsa-miR-483-3p, hsa-miR-4756-5p, hsa-miR-6777-3p, hsa-miR-212-5p, hsa-miR-155-3p, hsa-miR-4306, hsa-miR-635, hsa-miR-1266-3p, hsa-miR-6758-5p, hsa-miR-562, hsa-miR-548m, hsa-miR-15a-5p, hsa-miR-6892-3p, hsa-miR-668-3p, hsa-miR-10b-5p, hsa-miR-4488, hsa-miR-1909-3p, hsa-miR-145-5p, hsa-miR-502-5p, hsa-miR-4644, hsa-miR-642a-5p, hsa-miR-335-3p, hsa-miR-8068,
hsa-miR-2277-5p, hsa-miR-6856-5p, hsa-miR-5696, hsa-miR-744-5p, hsa-miR-940, hsa-miR-33a-3p, hsa-miR-423-5p, hsa-miR-142-3p, hsa-miR-570-3p, hsa-miR-4654, hsa-miR-664b-3p, hsa-miR-1292-3p, hsa-miR-192-5p, hsa-miR-3976, hsa-miR-6893-5p, hsa-miR-3156-3p, hsa-miR-372-5p, hsa-miR-4755-3p, hsa-miR-877-3p, hsa-miR-4722-5p, hsa-miR-539-5p, hsa-miR-371b-5p, hsa-miR-4478, hsa-miR-4793-3p, hsa-miR-3187-5p,
hsa-miR-579-3p, hsa-miR-6721-5p, hsa-miR-532-3p, hsa-miR-4742-3p, hsa-miR-1255b-5p, hsa-miR-4793-5p, hsa-miR-1827, hsa-miR-6785-5p, hsa-miR-340-3p, hsa-miR-3150b-3p, hsa-miR-132-3p, hsa-miR-29b-3p, hsa-miR-21-5p, hsa-miR-7159-3p, hsa-miR-1321, hsa-miR-193a-5p, hsa-miR-3123, hsa-miR-185-5p, hsa-miR-6883-5p, hsa-miR-1236-3p, hsa-miR-6860, hsa-miR-4739, hsa-miR-7152-5p, hsa-miR-215-5p, hsa-miR-612,
hsa-miR-494-3p, hsa-miR-3189-3p, hsa-miR-6774-5p, hsa-miR-486-3p, hsa-miR-4688, hsa-miR-3685, hsa-miR-4270, hsa-miR-766-5p, hsa-miR-7106-5p, hsa-miR-193b-3p, hsa-miR-4649-3p, hsa-miR-616-5p, hsa-miR-510-3p, hsa-miR-1255a, hsa-miR-6775-5p, hsa-miR-24-3p, hsa-miR-4649-5p, hsa-miR-1207-5p, hsa-miR-6755-5p, hsa-miR-485-5p, hsa-miR-2276-5p, hsa-miR-6743-5p, hsa-miR-4436b-5p, hsa-miR-1265, hsa-miR-6729-5p,
hsa-miR-302d-5p, hsa-miR-661, hsa-miR-6849-3p, hsa-miR-6805-5p, hsa-miR-4697-5p, hsa-miR-486-5p, hsa-miR-27a-3p, hsa-miR-7160-5p, hsa-miR-6827-3p, hsa-miR-6888-5p, hsa-miR-4637, hsa-miR-2392, hsa-miR-7703, hsa-miR-4445-3p, hsa-miR-191-5p, hsa-miR-6722-3p, hsa-miR-665, hsa-miR-302b-5p, hsa-miR-373-5p, hsa-miR-548al, hsa-miR-4763-3p, hsa-miR-4784, hsa-miR-371a-5p, hsa-miR-3613-3p, hsa-miR-3148,
hsa-miR-508-5p, hsa-miR-4441, hsa-miR-4764-3p, hsa-miR-16-5p, hsa-miR-5189-5p, hsa-miR-1237-5p, hsa-miR-27b-3p, hsa-miR-5090, hsa-miR-6512-3p, hsa-miR-4712-3p, hsa-miR-4728-5p, hsa-miR-766-3p, hsa-miR-6509-3p, hsa-miR-5006-5p, hsa-miR-4445-5p, hsa-miR-586, hsa-miR-765, hsa-miR-212-3p, hsa-miR-3184-5p, hsa-miR-1-3p, hsa-miR-499b-5p, hsa-miR-6808-5p, hsa-miR-196a-3p, hsa-miR-542-3p, hsa-miR-4769-5p,
hsa-miR-4301, hsa-miR-3692-3p, hsa-miR-3937, hsa-miR-149-3p, hsa-miR-6754-5p, hsa-miR-498-5p, hsa-miR-92a-3p, hsa-miR-181a-2-3p, hsa-miR-500b-3p, hsa-miR-1285-3p, hsa-miR-8485, hsa-miR-891b, hsa-miR-5186, hsa-miR-6825-5p, hsa-miR-4252, hsa-miR-939-3p, hsa-miR-6884-5p, hsa-miR-3929
